Amino sugar and nucleotide sugar metabolism
Homo sapiens, miEAA, KEGG mature

microRNAs (553):
hsa-let-7b-5p, hsa-miR-1-3p, hsa-miR-101-3p, hsa-miR-106a-5p, hsa-miR-106b-5p, hsa-miR-10a-3p, hsa-miR-10a-5p, hsa-miR-10b-5p, hsa-miR-1180-3p, hsa-miR-1180-5p, hsa-miR-1199-5p, hsa-miR-1206, hsa-miR-122-5p, hsa-miR-1224-3p, hsa-miR-1225-3p, hsa-miR-1225-5p, hsa-miR-1226-3p, hsa-miR-1228-3p, hsa-miR-1229-3p, hsa-miR-1231, hsa-miR-1233-3p, hsa-miR-1234-3p, hsa-miR-124-3p, hsa-miR-1245a, hsa-miR-1247-3p,
hsa-miR-1250-3p, hsa-miR-125a-3p, hsa-miR-125a-5p, hsa-miR-125b-5p, hsa-miR-126-5p, hsa-miR-1260a, hsa-miR-1260b, hsa-miR-1261, hsa-miR-1273h-5p, hsa-miR-1277-5p, hsa-miR-128-3p, hsa-miR-1281, hsa-miR-1282, hsa-miR-1285-3p, hsa-miR-129-5p, hsa-miR-1295b-3p, hsa-miR-1296-5p, hsa-miR-1303, hsa-miR-1304-3p, hsa-miR-1307-3p, hsa-miR-1343-5p, hsa-miR-139-3p, hsa-miR-140-3p, hsa-miR-141-5p, hsa-miR-142-5p,
hsa-miR-143-3p, hsa-miR-143-5p, hsa-miR-148a-5p, hsa-miR-148b-3p, hsa-miR-149-3p, hsa-miR-149-5p, hsa-miR-150-5p, hsa-miR-155-5p, hsa-miR-15a-5p, hsa-miR-16-1-3p, hsa-miR-16-5p, hsa-miR-17-5p, hsa-miR-181b-2-3p, hsa-miR-181b-3p, hsa-miR-181b-5p, hsa-miR-1827, hsa-miR-183-3p, hsa-miR-185-5p, hsa-miR-186-3p, hsa-miR-186-5p, hsa-miR-1908-5p, hsa-miR-190a-3p, hsa-miR-1910-3p, hsa-miR-1910-5p, hsa-miR-1915-3p,
hsa-miR-192-5p, hsa-miR-193a-3p, hsa-miR-193b-3p, hsa-miR-193b-5p, hsa-miR-196a-3p, hsa-miR-197-3p, hsa-miR-1976, hsa-miR-199a-3p, hsa-miR-199a-5p, hsa-miR-199b-3p, hsa-miR-19a-3p, hsa-miR-19b-3p, hsa-miR-203b-3p, hsa-miR-2054, hsa-miR-20a-3p, hsa-miR-20a-5p, hsa-miR-20b-3p, hsa-miR-20b-5p, hsa-miR-21-5p, hsa-miR-2110, hsa-miR-2113, hsa-miR-2114-5p, hsa-miR-215-3p, hsa-miR-215-5p, hsa-miR-216a-3p,
hsa-miR-216b-5p, hsa-miR-218-5p, hsa-miR-221-5p, hsa-miR-2276-3p, hsa-miR-2277-3p, hsa-miR-2355-5p, hsa-miR-23b-3p, hsa-miR-24-3p, hsa-miR-2467-3p, hsa-miR-25-3p, hsa-miR-26b-5p, hsa-miR-27a-3p, hsa-miR-27b-3p, hsa-miR-27b-5p, hsa-miR-296-3p, hsa-miR-302b-5p, hsa-miR-302c-5p, hsa-miR-302d-5p, hsa-miR-3065-5p, hsa-miR-3074-5p, hsa-miR-30a-5p, hsa-miR-30b-3p, hsa-miR-30b-5p, hsa-miR-30c-1-3p, hsa-miR-30c-2-3p,
hsa-miR-30c-5p, hsa-miR-30d-5p, hsa-miR-30e-5p, hsa-miR-3120-5p, hsa-miR-3121-5p, hsa-miR-3122, hsa-miR-3128, hsa-miR-3129-5p, hsa-miR-3135b, hsa-miR-3143, hsa-miR-3145-3p, hsa-miR-3150a-3p, hsa-miR-3150a-5p, hsa-miR-3150b-5p, hsa-miR-3152-5p, hsa-miR-3157-5p, hsa-miR-3163, hsa-miR-3175, hsa-miR-3180, hsa-miR-3180-3p, hsa-miR-3182, hsa-miR-3185, hsa-miR-3187-5p, hsa-miR-3190-5p, hsa-miR-3191-3p,
hsa-miR-3194-3p, hsa-miR-3196, hsa-miR-32-3p, hsa-miR-32-5p, hsa-miR-3201, hsa-miR-3202, hsa-miR-320a-3p, hsa-miR-320b, hsa-miR-324-5p, hsa-miR-328-3p, hsa-miR-329-3p, hsa-miR-330-3p, hsa-miR-331-3p, hsa-miR-331-5p, hsa-miR-335-5p, hsa-miR-339-5p, hsa-miR-33a-5p, hsa-miR-33b-5p, hsa-miR-340-5p, hsa-miR-342-3p, hsa-miR-346, hsa-miR-34a-5p, hsa-miR-34b-3p, hsa-miR-34c-3p, hsa-miR-3529-3p,
hsa-miR-3606-5p, hsa-miR-3609, hsa-miR-3612, hsa-miR-3613-3p, hsa-miR-3614-5p, hsa-miR-362-3p, hsa-miR-3620-3p, hsa-miR-3622a-5p, hsa-miR-3622b-5p, hsa-miR-363-3p, hsa-miR-363-5p, hsa-miR-3652, hsa-miR-3660, hsa-miR-3664-3p, hsa-miR-3664-5p, hsa-miR-367-3p, hsa-miR-3670, hsa-miR-3672, hsa-miR-3675-3p, hsa-miR-3680-5p, hsa-miR-3681-3p, hsa-miR-3681-5p, hsa-miR-3689a-3p, hsa-miR-3689a-5p, hsa-miR-3689b-3p,
hsa-miR-3689b-5p, hsa-miR-3689c, hsa-miR-3689d, hsa-miR-3689e, hsa-miR-3689f, hsa-miR-370-5p, hsa-miR-373-3p, hsa-miR-374a-5p, hsa-miR-375-3p, hsa-miR-376b-5p, hsa-miR-376c-5p, hsa-miR-377-5p, hsa-miR-378a-3p, hsa-miR-378a-5p, hsa-miR-383-3p, hsa-miR-3909, hsa-miR-3912-5p, hsa-miR-3913-5p, hsa-miR-3922-5p, hsa-miR-3924, hsa-miR-3926, hsa-miR-3929, hsa-miR-3934-3p, hsa-miR-3934-5p, hsa-miR-3941,
hsa-miR-409-3p, hsa-miR-411-5p, hsa-miR-421, hsa-miR-4252, hsa-miR-4254, hsa-miR-4257, hsa-miR-4263, hsa-miR-4267, hsa-miR-4275, hsa-miR-4279, hsa-miR-4280, hsa-miR-4282, hsa-miR-4284, hsa-miR-4302, hsa-miR-4303, hsa-miR-4306, hsa-miR-4308, hsa-miR-431-5p, hsa-miR-4326, hsa-miR-4420, hsa-miR-4421, hsa-miR-4422, hsa-miR-4423-3p, hsa-miR-4430, hsa-miR-4433a-3p,
hsa-miR-4433a-5p, hsa-miR-4433b-5p, hsa-miR-4434, hsa-miR-4438, hsa-miR-4452, hsa-miR-4454, hsa-miR-4463, hsa-miR-4466, hsa-miR-4474-5p, hsa-miR-4477b, hsa-miR-4478, hsa-miR-4496, hsa-miR-4509, hsa-miR-450a-1-3p, hsa-miR-450a-2-3p, hsa-miR-4516, hsa-miR-452-3p, hsa-miR-4522, hsa-miR-4524a-3p, hsa-miR-4524b-3p, hsa-miR-4526, hsa-miR-4531, hsa-miR-4533, hsa-miR-4537, hsa-miR-455-3p,
hsa-miR-4635, hsa-miR-4638-5p, hsa-miR-4640-5p, hsa-miR-4644, hsa-miR-4649-3p, hsa-miR-4659a-3p, hsa-miR-4659a-5p, hsa-miR-4659b-3p, hsa-miR-4659b-5p, hsa-miR-4667-5p, hsa-miR-4668-3p, hsa-miR-4683, hsa-miR-4690-3p, hsa-miR-4691-3p, hsa-miR-4695-3p, hsa-miR-4695-5p, hsa-miR-4698, hsa-miR-4700-5p, hsa-miR-4701-5p, hsa-miR-4709-5p, hsa-miR-4712-5p, hsa-miR-4714-3p, hsa-miR-4716-5p, hsa-miR-4717-3p, hsa-miR-4720-5p,
hsa-miR-4722-3p, hsa-miR-4722-5p, hsa-miR-4726-5p, hsa-miR-4728-5p, hsa-miR-4729, hsa-miR-4744, hsa-miR-4746-3p, hsa-miR-4755-3p, hsa-miR-4762-3p, hsa-miR-4767, hsa-miR-4768-3p, hsa-miR-4768-5p, hsa-miR-4772-3p, hsa-miR-4774-3p, hsa-miR-4778-3p, hsa-miR-4786-5p, hsa-miR-4789-3p, hsa-miR-4789-5p, hsa-miR-4793-3p, hsa-miR-4793-5p, hsa-miR-4794, hsa-miR-4796-3p, hsa-miR-4799-3p, hsa-miR-4799-5p, hsa-miR-4802-5p,
hsa-miR-4803, hsa-miR-483-3p, hsa-miR-483-5p, hsa-miR-484, hsa-miR-485-5p, hsa-miR-496, hsa-miR-5000-5p, hsa-miR-5003-3p, hsa-miR-5007-5p, hsa-miR-500a-3p, hsa-miR-500a-5p, hsa-miR-5011-5p, hsa-miR-504-3p, hsa-miR-507, hsa-miR-508-5p, hsa-miR-5089-5p, hsa-miR-513a-5p, hsa-miR-5189-5p, hsa-miR-519a-3p, hsa-miR-519b-3p, hsa-miR-519c-3p, hsa-miR-519d-3p, hsa-miR-526b-3p, hsa-miR-541-5p, hsa-miR-544a,
hsa-miR-548ac, hsa-miR-548ae-3p, hsa-miR-548ah-3p, hsa-miR-548ah-5p, hsa-miR-548aj-3p, hsa-miR-548am-3p, hsa-miR-548aq-3p, hsa-miR-548at-3p, hsa-miR-548at-5p, hsa-miR-548ay-3p, hsa-miR-548bb-3p, hsa-miR-548c-3p, hsa-miR-548d-3p, hsa-miR-548h-3p, hsa-miR-548j-3p, hsa-miR-548s, hsa-miR-548u, hsa-miR-548x-3p, hsa-miR-548z, hsa-miR-555, hsa-miR-557, hsa-miR-5580-3p, hsa-miR-5582-3p, hsa-miR-5582-5p, hsa-miR-5586-3p,
hsa-miR-5588-3p, hsa-miR-5588-5p, hsa-miR-5590-3p, hsa-miR-561-3p, hsa-miR-568, hsa-miR-5685, hsa-miR-5689, hsa-miR-5690, hsa-miR-5691, hsa-miR-5693, hsa-miR-5698, hsa-miR-5699-3p, hsa-miR-5703, hsa-miR-574-5p, hsa-miR-576-5p, hsa-miR-588, hsa-miR-590-3p, hsa-miR-593-3p, hsa-miR-603, hsa-miR-6071, hsa-miR-6072, hsa-miR-6079, hsa-miR-6086, hsa-miR-612, hsa-miR-615-3p,
hsa-miR-6165, hsa-miR-618, hsa-miR-627-3p, hsa-miR-646, hsa-miR-6499-3p, hsa-miR-650, hsa-miR-6500-3p, hsa-miR-6502-3p, hsa-miR-6504-3p, hsa-miR-6508-3p, hsa-miR-6509-5p, hsa-miR-6510-3p, hsa-miR-6511a-3p, hsa-miR-6511a-5p, hsa-miR-6511b-3p, hsa-miR-6512-3p, hsa-miR-6513-5p, hsa-miR-6514-5p, hsa-miR-6516-5p, hsa-miR-654-3p, hsa-miR-661, hsa-miR-663a, hsa-miR-664a-5p, hsa-miR-665, hsa-miR-668-3p,
hsa-miR-671-5p, hsa-miR-6720-3p, hsa-miR-6720-5p, hsa-miR-6727-3p, hsa-miR-6728-3p, hsa-miR-6732-3p, hsa-miR-6733-3p, hsa-miR-6736-3p, hsa-miR-6738-3p, hsa-miR-6740-3p, hsa-miR-6741-3p, hsa-miR-6745, hsa-miR-6747-3p, hsa-miR-6748-3p, hsa-miR-675-5p, hsa-miR-6751-3p, hsa-miR-6758-3p, hsa-miR-676-5p, hsa-miR-6760-3p, hsa-miR-6763-5p, hsa-miR-6764-5p, hsa-miR-6768-5p, hsa-miR-6771-3p, hsa-miR-6778-3p, hsa-miR-6779-5p,
hsa-miR-6780a-5p, hsa-miR-6782-3p, hsa-miR-6784-3p, hsa-miR-6785-5p, hsa-miR-6787-3p, hsa-miR-6787-5p, hsa-miR-6788-5p, hsa-miR-6790-3p, hsa-miR-6791-3p, hsa-miR-6793-3p, hsa-miR-6795-5p, hsa-miR-6799-5p, hsa-miR-6801-5p, hsa-miR-6805-3p, hsa-miR-6807-5p, hsa-miR-6808-5p, hsa-miR-6810-5p, hsa-miR-6812-3p, hsa-miR-6816-5p, hsa-miR-6818-3p, hsa-miR-6821-5p, hsa-miR-6825-5p, hsa-miR-6828-3p, hsa-miR-6829-3p, hsa-miR-6831-3p,
hsa-miR-6832-5p, hsa-miR-6833-3p, hsa-miR-6834-3p, hsa-miR-6835-3p, hsa-miR-6836-3p, hsa-miR-6847-3p, hsa-miR-6849-3p, hsa-miR-6849-5p, hsa-miR-6851-5p, hsa-miR-6852-3p, hsa-miR-6854-5p, hsa-miR-6856-3p, hsa-miR-6857-5p, hsa-miR-6860, hsa-miR-6862-3p, hsa-miR-6864-3p, hsa-miR-6865-3p, hsa-miR-6867-5p, hsa-miR-6868-5p, hsa-miR-6873-3p, hsa-miR-6875-3p, hsa-miR-6880-5p, hsa-miR-6883-5p, hsa-miR-6884-5p, hsa-miR-6887-5p,
hsa-miR-6888-3p, hsa-miR-6888-5p, hsa-miR-6890-3p, hsa-miR-6891-3p, hsa-miR-6893-5p, hsa-miR-6895-3p, hsa-miR-7106-5p, hsa-miR-7107-5p, hsa-miR-7113-3p, hsa-miR-7114-3p, hsa-miR-7151-3p, hsa-miR-7152-5p, hsa-miR-7158-3p, hsa-miR-7160-5p, hsa-miR-7161-5p, hsa-miR-744-5p, hsa-miR-760, hsa-miR-764, hsa-miR-766-3p, hsa-miR-767-3p, hsa-miR-767-5p, hsa-miR-769-5p, hsa-miR-770-5p, hsa-miR-7703, hsa-miR-7844-5p,
hsa-miR-7977, hsa-miR-8055, hsa-miR-8062, hsa-miR-8073, hsa-miR-8079, hsa-miR-8080, hsa-miR-8089, hsa-miR-8485, hsa-miR-873-3p, hsa-miR-877-3p, hsa-miR-877-5p, hsa-miR-887-5p, hsa-miR-888-3p, hsa-miR-888-5p, hsa-miR-9-3p, hsa-miR-9-5p, hsa-miR-924, hsa-miR-92a-3p, hsa-miR-92b-3p, hsa-miR-92b-5p, hsa-miR-93-3p, hsa-miR-93-5p, hsa-miR-939-3p, hsa-miR-939-5p, hsa-miR-940,
hsa-miR-944, hsa-miR-98-5p, hsa-miR-99b-5p
